Cells - Cultured Fibroblasts Male 30-39
Homo sapiens, Enrichr library GTEx Tissues V8 2023

Set type: genes expressed above or below average in a tissue or tissue sample
Resource: https://gtexportal.org/home/

Up-regulated or higher (100):
ADAM12, ADAM9, ADAMTS2, ADM, ALDH1L2, ANXA5, ARSJ, AZI2, BRIX1, C6orf120, CALU, CCBE1, CCDC80, CD109, CEMIP, CITED2, CLEC11A, COL11A1, COL12A1, COL1A1, COL1A2, COL5A1, COL5A2, COL6A3, CTHRC1,
DKK1, DSEL, EIF2AK4, FAP, FBN1, FBN2, FKBP10, FKBP14, FN1, FRMD6, FZD2, GCNT1, GOPC, GPR176, GPX8, GREM1, HIF1A, HOXC8, HS3ST3B1, IGF2BP1, IGF2BP2, IGF2BP3, IKBIP, KCNK2, KDELR2,
KDELR3, LOX, LOXL2, MME, NECTIN3, NID2, OLFML3, OR1J4, OR1Q1, OSTC, PAPPA, PCDH18, PCDHGA11, PCDHGB4, PCOLCE, PLOD1, PLOD2, PRR16, PSG4, PSG5, PTX3, PXDN, RCN1, RCN3, RECK,
SEC22B, SERPINH1, SLC1A5, SNAI2, SNAPC1, SRGAP1, STC2, STEAP1, STT3A, TGFBI, THBS1, TMEM119, TNFRSF10D, TPM4, TRAM1, TRAM2, TWIST1, TWIST2, TXNRD1, ULBP1, VGLL3, WNT5A, XPOT, YIPF5, ZNF281
